microRNA set: GO0035249 synaptic transmission glutamatergic
Species: Rattus norvegicus
Database: miEAA, miRWalk GO mature

microRNAs (2):
rno-miR-327 rno-miR-7a-5p
